Organism: Homo sapiens
Source: ChEA3 tissue library, upper GI
Content: genes co-expressed with the factor in samples of this tissue

Co-expressed genes (300):
LL0XNC01-221F2.2, GPHB5, RP11-813N20.2, RP1-106C24.1, SLC9B1P4, C1DP4, RPS26P55, RP11-431K24.2, UNCX, RP11-284L19.1, RP4-717I23.2, HSFY6P, SLC25A47, OR4D11, OR10Q2P, RP11-294C11.9, RP11-261B23.1, RBMY1KP, MEMO1P4, AC018717.2, AF238378.7, MTND5P33, CTD-2293H3.3, RP11-487I5.4, RPL31P50,
RP11-283C24.2, PRNT, HIGD1C, RP4-614C10.4, KRT18P38, AC024162.2, MBL2, RP11-511I11.2, CRYBA1, KHDC1P1, RP11-159H20.3, RP11-536P16.2, RPL17P40, HNRNPA1P30, OR2AT2P, RP11-414H17.2, RP11-14I2.2, DPPA2P2, RP11-876N24.1, RP4-575N6.2, DNAJB8, TRGJP, SEPTIN10P1, RP11-57A19.4, NEFLP1,
CTD-2535P7.1, OR4C16, RP11-787D11.1, OR2AE1, CTC-575C13.4, OFD1P5Y, IGSF23, RP11-467I20.5, RP11-357J22.1, KATNBL1P1, EIF2AP4, RP11-589M2.1, ACTL7B, TRIM51G, SUMO2P2, SOFU1, RP11-108M11.3, HAUS4P1, FMO8P, PRPS1L1, RP11-90K18.1, AC017035.2, RP11-781M16.1, RP11-200A13.1, DSPP,
RP4-562J12.1, GGTLC1, CHCHD4P2, RPL23P4, BPIFA4P, AJ239318.1, CTD-2033D24.2, AKR1C7P, USP9YP5, OR10J8P, RP4-654H19.2, RP6-29D12.3, RP1-261G23.4, RP3-340H11.2, CTD-2128F4.1, AC016700.4, CTD-3236F5.1, OR4Q3, RPS15AP27, AC064853.3, RPL23AP84, PRAMEF5, TRAJ30, TBC1D21, UBBP2,
RP11-149F8.4, MTND6P33, CTAGE1, SAMD11P1, SLC66A2P1, RP11-114H7.2, ZSWIM5P3, RP11-170L9.1, CTD-2542C24.9, AC010184.1, OR10J6P, CTD-2535P7.2, WBP2P1, SLC10A2, RP11-746P2.6, RP11-492L8.1, RP11-58A17.3, CTD-2571E19.3, RP11-617O8.1, ADCY10, SDR42E1P5, RP11-129B9.2, HMGB2P1, TFDP3, ATP5F1AP1,
OR2V1, CFL1P2, RP11-78F17.3, CCND3P1, HMGA1P2, H3P26, HNRNPFP1, DDX6P2, IMPG1, CYP4A43P, RP11-21I4.2, CCDC116, OR4K1, TRIM49C, AP000936.5, VDAC1P11, KLRB1, NANOGP8, RP11-69M1.1, RP11-109P14.8, PFN1P12, RP4-607J2.1, WDR95P, PIEZO1P2, KRT18P47,
KYNUP1, CALM2P3, ST13P14, RP13-977E11.1, HSPA8P15, TRIM49, PSMD7P1, RP5-930J4.5, GTF2IP6, AC006153.3, AC097533.1, FCGR1CP, MTND2P15, CFHR5, RP11-863N1.4, LDHBP3, RP4-744I24.4, RBMY2NP, SLC5A11, RP11-782E2.2, LACTBL1, XRCC6P4, OR10Y1P, RP11-203L2.3, AC116050.1,
IFNE, RP11-248E9.7, RP11-950K24.2, RPS24P18, MFAP5, MTND4LP13, TRIM51DP, PRDX2P2, RP11-192C21.3, RP11-736N17.11, C19orf67, RPSAP3, RP11-451H23.2, PRR13P4, RP13-685P2.8, RP11-350G24.2, VSTM1, RGS8, RP11-12A2.1, ZSCAN5B, RP3-461F17.1, CTD-2509G16.3, OR52B6, CTD-2228K2.2, TRIM51HP,
CHCHD2P4, MRPS36P3, AC006033.22, OR4C11, FSBP, LMX1A, AC073325.2, ATP5PFP1, RP11-415I12.1, DNAJA1P1, RP11-74B21.1, NUP58P1, CH17-140K24.5, TRIM48, CTD-3162L10.5, RP11-109N23.5, TAF9BP1, RP11-189G24.2, FAM107A, FABP5P12, DLEU7, RP4-551E13.2, RP11-349A22.2, AC008914.1, FABP3P2,
EPYC, RP11-829H16.2, PYHIN5P, RP11-27I1.6, LCN9, OR7E21P, COX6B1P6, AL050303.11, C1DP3, RP11-292K15.1, RPS27P5, RP11-481A20.8, HSBP1P2, TRAJ29, RP11-277J24.1, HERC2P7, CYP1D1P, RP11-439A17.5, CTD-2521M24.13, TCP11X3P, RPSAP21, RP11-51F16.9, DYNLL1P5, CDY7P, RP11-486E2.1,
RP11-1112G13.3, RPL7AP7, RPL21P43, RP11-1299A16.1, OR7E160P, BNIP3P41, RP11-554D15.2, RP3-521E19.3, RP11-15P13.1, RP11-399D15.1, HMGN2P39, RP3-391O22.1, OR4F17, CSN2, OR13C5, AC131056.6, NDUFA5P3, RP11-138H8.4, TUBB3P2, RP11-434J24.2, OR4N2, MT1G, LHX1, SEM1P1, IFNWP4,
AMBN, RP11-684B2.3, PMM2P1, C5orf47, RP5-884C9.3, RPS26P30, NENFP2, LSP1P1, ACTG1P24, AC009948.7, SLC22A1, COX6CP2, F13B, RP11-377K22.2, RPSAP60, RP11-707G14.8, TRAV8-6, LYZL4, MT1H, AC007327.6, AC018512.1, OR8B12, OR4C6, RGS12, CTB-152G17.4

Transcription factor: POU1F1 (POU class 1 homeobox 1)
